# increased circulating amylase level

Organism: Mus musculus (genes given as human orthologs)
Source: Harmonizome dataset MPO Gene-Phenotype Associations
Set type: phenotype
Association: gene-phenotype associations from phenotyping studies of knockout mice
Measurement: association by various assays depending on phenotype

greater concentration of a group of amylolytic enzymes that cleave starch, glycogen, and related alpha-1,4-glucans in the blood (Mammalian Phenotype Ontology, MP_0008806)

Genes (9):
XDH, ELMO1, TWF1, YDJC, PHYH, WHRN, TNFAIP1, SECISBP2, MRAP2

Link: http://www.informatics.jax.org/searches/Phat.cgi?id=MP:0008806
